microRNA set: TRPC6
Species: Homo sapiens
Database: miEAA, miRTarBase mature

microRNAs (2):
- hsa-miR-124-3p
- hsa-miR-26a-5p
